Increased Aggression Towards Male Mice MP:0001354
Mus musculus, Enrichr library MGI Mammalian Phenotype Level 4 2024

Set type: genes associated with a phenotype
Resource: http://www.informatics.jax.org/

Genes (16):
Adora2a, Zeb1, ARMCX5-GPRASP2, Maoa, Clic5, Nos1, Comt, Ptger1, Esr2, Bdnf, Hnmt, Crtc1, Tph2, Htr1b, Il6, Grn
